# Dbf4-dependent protein kinase complex

Organism: Danio rerio
Source: Gene Ontology annotations
Aspect: cellular component
Evidence codes: IBA biological aspect of ancestor

A heterodimeric protein complex required for the activation of DNA replication origins; comprises a catalytic subunit and a regulatory subunit (in Saccharomyces, Cdc7p and Dbf4p, respectively); complexes identified in other species generally contain proteins related to the Saccharomyces proteins.

Genes annotated directly (1):
- dbf4b (DBF4B-CDC7 kinase regulatory subunit): part of, IBA

Identifier: GO:0031431
Synonyms: DDK
Parent terms: is a nuclear protein-containing complex; is a serine/threonine protein kinase complex
